Dabigatran
Homo sapiens, DSigDB

Evidence: ChEMBL activity

Targets (5):
- HYOU1 (hypoxia up-regulated 1)
- HNMT (histamine N-methyltransferase)
- ADK (adenosine kinase)
- NQO2 (N-ribosyldihydronicotinamide:quinone dehydrogenase 2)
- HNRNPC (heterogeneous nuclear ribonucleoprotein C)
